Phenotype: absent endometrial glands
Species: Mus musculus
Database: Mouse Genome Informatics, Mammalian Phenotype annotations of single-gene genotypes
Description: absence of the simple or branched tubular uterine glands
Identifier: MP:0009097
Synonyms: absent glandulae uterinae; absent uterine glands
Parent terms: is a abnormal endometrial gland number

Genes whose perturbation gives this phenotype (6):
- Igf2r (insulin-like growth factor 2 receptor): Igf2r<tm1Stw>/Igf2r<+> PMID:8001817
- Lhcgr (luteinizing hormone/choriogonadotropin receptor): Lhcgr<tm1Hht>/Lhcgr<tm1Hht> PMID:11145748
- Wnt7a (WNT family member 7A): Wnt7a<tm1Amc>/Wnt7a<tm1Amc> PMID:9790192
- Lef1 (lymphoid enhancer binding factor 1): Lef1<tm1Rug>/Lef1<tm1Rug> PMID:22792274
- Bmpr1b (bone morphogenetic protein receptor, type 1B): Bmpr1b<tm1Kml>/Bmpr1b<tm1Kml> PMID:11416163
- Hoxa11 (homeobox A11): Hoxa11<tm2.1(Hoxa13)Ssp>/Hoxa11<tm2.1(Hoxa13)Ssp> PMID:11688568; Hoxa11<tm2.1(Hoxa13)Ssp>/Hoxa11<+> PMID:11688568
